# translation initiation factor activity

Organism: Homo sapiens
Source: Gene Ontology annotations
Aspect: molecular function
Evidence codes: IBA biological aspect of ancestor; IC inferred by curator; IDA direct assay; IEA electronic annotation; IMP mutant phenotype; ISS sequence or structural similarity; NAS non-traceable author statement; TAS traceable author statement

Functions in the initiation of ribosome-mediated translation of mRNA into a polypeptide.

Genes annotated directly (43):
- AGO2 (argonaute RISC catalytic component 2): enables, NAS PMID:10534406
- COPS5 (COP9 signalosome subunit 5): enables, TAS PMID:9341143
- DENR (density regulated re-initiation and release factor): enables, IEA
- EIF1 (eukaryotic translation initiation factor 1): enables, NAS PMID:10347211; IDA PMID:12435632; IDA PMID:29987188; TAS PMID:7904817; 2 more
- EIF1AD (eukaryotic translation initiation factor 1A domain containing): enables, IEA
- EIF2A (eukaryotic translation initiation factor 2A): enables, IDA (has input EIF2S2; directly positively regulates translation initiation factor activity) PMID:10563826; IMP PMID:12133843; IEA; IBA
- EIF2B1 (eukaryotic translation initiation factor 2B subunit alpha): contributes to, IDA PMID:16289705; IBA
- EIF2B2 (eukaryotic translation initiation factor 2B subunit beta): contributes to, IDA PMID:16289705
- EIF2B3 (eukaryotic translation initiation factor 2B subunit gamma): contributes to, IDA PMID:10900014; IDA PMID:16289705
- EIF2B4 (eukaryotic translation initiation factor 2B subunit delta): contributes to, IDA PMID:16289705
- EIF2B5 (eukaryotic translation initiation factor 2B subunit epsilon): contributes to, IDA PMID:16289705 | enables, NAS PMID:8688466
- EIF2D (eukaryotic translation initiation factor 2D): enables, IDA PMID:20566627; IEA; IBA
- EIF2S1 (eukaryotic translation initiation factor 2 subunit alpha): enables, IDA PMID:16289705; TAS PMID:2948954; IEA; IBA
- EIF2S2 (eukaryotic translation initiation factor 2 subunit beta): enables, IDA PMID:16289705; IEA; IBA
- EIF2S3 (eukaryotic translation initiation factor 2 subunit gamma): enables, IDA PMID:10900014; IDA PMID:16289705; IBA
- EIF2S3B (eukaryotic translation initiation factor 2 subunit gamma B): enables, IBA
- EIF3A (eukaryotic translation initiation factor 3 subunit A): contributes to, IC PMID:17322308; IDA PMID:17581632; IC PMID:18599441; IDA PMID:25849773; 2 more | enables, IEA
- EIF3B (eukaryotic translation initiation factor 3 subunit B): contributes to, IC PMID:17322308; IDA PMID:17581632; IC PMID:18599441; IDA PMID:25849773; 2 more | enables, IDA PMID:8995410; IEA
- EIF3C (eukaryotic translation initiation factor 3 subunit C): contributes to, IC PMID:17322308; IDA PMID:17581632; IC PMID:18599441; IDA PMID:25849773; 1 more | enables, IEA
- EIF3CL (eukaryotic translation initiation factor 3 subunit C like): contributes to, IBA | enables, IEA
- EIF3D (eukaryotic translation initiation factor 3 subunit D): contributes to, IC PMID:17322308; IDA PMID:17581632; IC PMID:18599441; IDA PMID:25849773; 3 more | enables, IEA
- EIF3E (eukaryotic translation initiation factor 3 subunit E): contributes to, IC PMID:17322308; IDA PMID:17581632; IC PMID:18599441; IDA PMID:25849773; 2 more | enables, IC PMID:9295280; IEA
- EIF3F (eukaryotic translation initiation factor 3 subunit F): contributes to, IC PMID:17322308; IDA PMID:17581632; IC PMID:18599441; IDA PMID:25849773; 2 more | enables, TAS PMID:9341143; IEA
- EIF3G (eukaryotic translation initiation factor 3 subunit G): contributes to, IC PMID:17322308; IDA PMID:17581632; IC PMID:18599441; IDA PMID:25849773; 1 more | enables, IEA
- EIF3H (eukaryotic translation initiation factor 3 subunit H): contributes to, IC PMID:17322308; IDA PMID:17581632; IC PMID:18599441; IDA PMID:25849773; 2 more | enables, IEA
- EIF3I (eukaryotic translation initiation factor 3 subunit I): contributes to, IC PMID:17322308; IC PMID:18599441; IDA PMID:25849773; IEA | enables, IDA PMID:17581632; IEA; IBA
- EIF3J (eukaryotic translation initiation factor 3 subunit J): contributes to, IC PMID:17322308; IC PMID:18599441 | enables, IEA
- EIF3K (eukaryotic translation initiation factor 3 subunit K): contributes to, IC PMID:17322308; IDA PMID:17581632; IC PMID:18599441; IDA PMID:25849773; 2 more | enables, IEA
- EIF3L (eukaryotic translation initiation factor 3 subunit L): contributes to, IC PMID:17322308; IDA PMID:17581632; IC PMID:18599441; IDA PMID:25849773; 2 more | enables, IEA
- EIF3M (eukaryotic translation initiation factor 3 subunit M): contributes to, IC PMID:17322308; IC PMID:18599441; IDA PMID:25849773; IBA | enables, IEA
- EIF4A1 (eukaryotic translation initiation factor 4A1): enables, IDA (part of cytoplasmic translational initiation) PMID:34731628
- EIF4A2 (eukaryotic translation initiation factor 4A2): enables, TAS PMID:8521730
- EIF4B (eukaryotic translation initiation factor 4B): enables, TAS PMID:2390971
- EIF4E (eukaryotic translation initiation factor 4E): enables, IDA PMID:22578813; TAS PMID:3469651; IEA; ISS; 1 more
- EIF4G1 (eukaryotic translation initiation factor 4 gamma 1): enables, IDA PMID:29987188; TAS PMID:8961935; TAS PMID:9372926; IBA
- EIF4G2 (eukaryotic translation initiation factor 4 gamma 2): enables, IDA PMID:11943866; IBA; IEA
- EIF4G3 (eukaryotic translation initiation factor 4 gamma 3): enables, IBA; ISS (part of spermatid development; part of positive regulation of translation; occurs in spermatid; occurs in cytoplasm) PMID:35951695
- EIF4H (eukaryotic translation initiation factor 4H): enables, TAS PMID:9516461
- EIF5B (eukaryotic translation initiation factor 5B): enables, NAS PMID:10200264; IDA PMID:10432305; IBA
- EIF6 (eukaryotic translation initiation factor 6): enables, IEA
- MCTS1 (MCTS1 re-initiation and release factor): enables, IDA PMID:20713520; IBA
- MCTS2 (MCTS family member 2): enables, IBA
- MTIF2 (mitochondrial translational initiation factor 2): enables, IDA PMID:36629253; IEA; IBA

Genes annotated directly: enables, IEA; IBA (8):
EIF1AX, EIF1AY, EIF1B, EIF4E1B, EIF4E2, EIF4E3, EIF5, MTIF3

Complexes and other annotated entities (7):
- Eukaryotic translation initiation factor 4F, EIF4A1 and EIF4G3 variant: enables, NAS PMID:19239892
- Eukaryotic translation initiation factor 2 complex: enables, NAS PMID:18639529
- Eukaryotic translation initiation factor 4F, EIF4A1 and EIF4G1 variant: enables, NAS PMID:19239892
- DENR-MCTS1, translation reinitiation complex: enables, IDA PMID:29889857
- Eukaryotic translation initiation factor 4F, EIF4A2 and EIF4G3 variant: enables, NAS PMID:19239892
- Eukaryotic translation initiation factor 4F, EIF4A2 and EIF4G1 variant: enables, NAS PMID:19239892
- Eukaryotic translation initiation factor 3 complex: enables, NAS PMID:16920360

Identifier: GO:0003743
Parent terms: is a translation factor activity
Child terms with annotated genes: cap-dependent translation initiation factor activity (1); IRES-mediated translation initiation factor activity (1)
